microRNA set: glycine C-acetyltransferase activity (GO:0008890)
Species: Homo sapiens
Database: miEAA, GO Annotations indirect mature

microRNAs (1):
- hsa-miR-93-3p
